NIPBL (Homo sapiens): relations recorded in curated interaction databases

NIPBL interacts with ADAR (BioGRID) [PMID 31010829]; AKAP8 (BioGRID) [PMID 31010829]; ANO7 (BioGRID) [PMID 32176628]; ANXA2 (BioGRID) [PMID 31010829]; APEX1 (BioGRID) [PMID 34079125]; AR (IntAct/BioGRID) [PMID 33640491]; ARFGAP1 (IntAct/BioGRID) [PMID 28514442, 33961781]; ATXN7L1 (BioGRID) [PMID 33961781]; AZGP1 (BioGRID) [PMID 31010829]; BRCA1 (BioGRID) [PMID 25184681]; BRD3 (BioGRID) [PMID 30554943]; BRD4 (BioGRID) [PMID 30554943, 32416067]; CAPZB (BioGRID) [PMID 35271311]; CBX1 (IntAct/BioGRID) [PMID 26496610, 35271311]; CBX3 (BioGRID) [PMID 15882967, 20850016, 28167679, 34079125]; CBX5 (IntAct/BioGRID) [PMID 15882967, 20562864]; CCDC8 (BioGRID) [PMID 24711643]; CDC5L (IntAct/BioGRID) [PMID 20467437]; CDK6 (IntAct/BioGRID) [PMID 22094256]; CDK8 (BioGRID) [PMID 20720539]; CENPA (BioGRID) [PMID 34079125]; CEP63 (IntAct) [PMID 31413325]; CFTR (IntAct) [PMID 36012204]; CIT (BioGRID) [PMID 31586073]; CKAP5 (BioGRID) [PMID 31010829].
NIPBL interacts with COIL (BioGRID) [PMID 34079125]; CTDSPL2 (BioGRID) [PMID 26674342]; DBN1 (IntAct) [PMID 16169070]; DCAF7 (BioGRID) [PMID 31010829]; DCPS (BioGRID) [PMID 29478914]; DDX17 (BioGRID) [PMID 31010829]; DDX47 (BioGRID) [PMID 31010829]; DHX9 (BioGRID) [PMID 35271311]; DSCR9 (IntAct) [PMID 35914814]; EED (BioGRID) [PMID 24457600]; EEF1A1 (BioGRID) [PMID 31010829]; EFTUD2 (BioGRID) [PMID 28515276]; EN1 (IntAct/BioGRID) [PMID 35140242]; ERG (IntAct/BioGRID) [PMID 35140242]; ESR1 (IntAct/BioGRID) [PMID 31527615]; ESR2 (BioGRID) [PMID 29509190]; EWSR1 (BioGRID) [PMID 24999758]; FANCD2 (BioGRID) [PMID 31180492]; FAXC (BioGRID) [PMID 33961781]; FEV (IntAct/BioGRID) [PMID 35140242]; FLNA (BioGRID) [PMID 31010829]; FLT3 (IntAct/BioGRID) [PMID 35384245]; GAPDH (BioGRID) [PMID 31010829]; GATA2 (IntAct/BioGRID) [PMID 35140242]; GPSM3 (BioGRID) [PMID 33961781].
NIPBL interacts with H2AX (BioGRID) [PMID 28242625]; H2BC10 (BioGRID) [PMID 34079125]; H2BC21 (BioGRID) [PMID 35271311]; H2BC4 (BioGRID) [PMID 34079125]; H2BC6 (BioGRID) [PMID 34079125]; H2BC7 (BioGRID) [PMID 34079125]; H2BC8 (BioGRID) [PMID 34079125]; H3-3A (BioGRID) [PMID 36089195]; H3-3B (BioGRID) [PMID 36089195]; H3C1 (BioGRID) [PMID 34079125, 36089195]; H3C10 (BioGRID) [PMID 34079125, 36089195]; H3C11 (BioGRID) [PMID 34079125, 36089195]; H3C12 (BioGRID) [PMID 34079125, 36089195]; H3C2 (BioGRID) [PMID 34079125, 36089195]; H3C3 (BioGRID) [PMID 34079125, 36089195]; H3C4 (BioGRID) [PMID 34079125, 36089195]; H3C6 (BioGRID) [PMID 34079125, 36089195]; H3C7 (BioGRID) [PMID 34079125, 36089195]; H3C8 (BioGRID) [PMID 34079125, 36089195]; H4C1 (BioGRID) [PMID 30804502]; H4C11 (BioGRID) [PMID 30804502]; H4C12 (BioGRID) [PMID 30804502]; H4C13 (BioGRID) [PMID 30804502]; H4C14 (BioGRID) [PMID 30804502]; H4C15 (BioGRID) [PMID 30804502].
NIPBL interacts with H4C16 (BioGRID) [PMID 30804502]; H4C2 (BioGRID) [PMID 30804502]; H4C3 (BioGRID) [PMID 30804502]; H4C4 (BioGRID) [PMID 30804502]; H4C5 (BioGRID) [PMID 30804502]; H4C6 (BioGRID) [PMID 30804502]; H4C8 (BioGRID) [PMID 30804502]; H4C9 (BioGRID) [PMID 30804502]; HINFP (BioGRID) [PMID 17577209]; HMGN5 (BioGRID) [PMID 35271311]; HNF1B (IntAct/BioGRID) [PMID 35140242]; HNF4A (IntAct/BioGRID) [PMID 35140242]; HNRNPH1 (BioGRID) [PMID 31010829]; HNRNPK (BioGRID) [PMID 31010829]; HSP90AA1 (BioGRID) [PMID 31010829]; HSPA8 (BioGRID) [PMID 31010829]; IL31 (BioGRID) [PMID 33961781]; IRF4 (IntAct/BioGRID) [PMID 35140242]; KDM6B (BioGRID) [PMID 30224337]; KHSRP (BioGRID) [PMID 31010829]; KLF15 (IntAct/BioGRID) [PMID 35140242]; KLF16 (IntAct/BioGRID) [PMID 35140242]; KLF5 (IntAct/BioGRID) [PMID 35140242]; KLF8 (IntAct/BioGRID) [PMID 35140242]; KPNA1 (BioGRID) [PMID 33961781].
NIPBL interacts with KPNA5 (BioGRID) [PMID 33961781]; KPRP (BioGRID) [PMID 31010829]; LDHD (IntAct/BioGRID) [PMID 26496610]; LHX3 (IntAct/BioGRID) [PMID 35140242]; LMNA (BioGRID) [PMID 31010829]; LMNB1 (BioGRID) [PMID 35271311]; MAP1LC3C (IntAct) [PMID 37219487]; MAU2 (IntAct/DIP/BioGRID) [PMID 16802858, 21934712, 26344197, 26496610, 28167679, 31010829]; MED12 (BioGRID) [PMID 31010829]; MED13 (BioGRID) [PMID 31010829]; MED13L (BioGRID) [PMID 31010829]; MED23 (BioGRID) [PMID 20720539]; MGA (BioGRID) [PMID 31010829]; MKI67 (IntAct/BioGRID) [PMID 26949251]; MLLT3 (BioGRID) [PMID 20431927]; MYB (IntAct/BioGRID) [PMID 35140242]; MYC (BioGRID) [PMID 29467282]; MYOD1 (IntAct/BioGRID) [PMID 35140242]; NAA40 (BioGRID) [PMID 33916271]; NFATC1 (BioGRID) [PMID 31010829]; NFIL3 (BioGRID) [PMID 31010829]; NFIX (IntAct/BioGRID) [PMID 35140242]; NMB (BioGRID) [PMID 33961781]; NONO (BioGRID) [PMID 31010829]; NR2C2 (BioGRID) [PMID 30463901].
NIPBL interacts with NR3C1 (BioGRID) [PMID 31182584]; NUP43 (BioGRID) [PMID 37689310]; OBSL1 (BioGRID) [PMID 24711643]; PARP1 (BioGRID) [PMID 34079125]; PAX6 (IntAct/BioGRID) [PMID 35140242]; PAX8 (IntAct/BioGRID) [PMID 35140242]; PAX9 (IntAct/BioGRID) [PMID 35140242]; PCBP2 (BioGRID) [PMID 31010829]; PCNT (IntAct) [PMID 35914814]; PKP3 (BioGRID) [PMID 31010829]; PLEKHA4 (BioGRID) [PMID 31091453]; POLDIP3 (BioGRID) [PMID 31010829]; POLR1G (BioGRID) [PMID 34079125]; PPT1 (BioGRID) [PMID 22939629]; PRMT5 (BioGRID) [PMID 31010829]; PRPF31 (BioGRID) [PMID 31010829]; PRSS23 (IntAct/BioGRID) [PMID 16169070]; RAD21 (BioGRID) [PMID 22939629]; RBM10 (BioGRID) [PMID 31010829]; RPA1 (BioGRID) [PMID 24332808]; RPA2 (BioGRID) [PMID 24332808]; RPA3 (BioGRID) [PMID 24332808]; RPL10 (IntAct/BioGRID) [PMID 26496610]; RUVBL1 (BioGRID) [PMID 31010829]; RUVBL2 (BioGRID) [PMID 31010829].
NIPBL interacts with SETX (BioGRID) [PMID 31010829]; SF3A2 (BioGRID) [PMID 22939629]; SF3B1 (BioGRID) [PMID 31010829]; SF3B3 (BioGRID) [PMID 31010829]; SIRT7 (BioGRID) [PMID 22586326]; SLX4 (BioGRID) [PMID 37071664]; SMC1A (BioGRID) [PMID 20720539, 31010829, 35271311]; SMC3 (BioGRID) [PMID 20720539, 31010829]; SNIP1 (BioGRID) [PMID 30404004]; SNRNP200 (BioGRID) [PMID 31010829]; SNW1 (IntAct/BioGRID) [PMID 20467437]; SNX9 (BioGRID) [PMID 31010829]; SOX2 (IntAct/BioGRID) [PMID 28794006, 35140242]; SP100 (BioGRID) [PMID 15882967]; SP7 (IntAct/BioGRID) [PMID 35140242]; SPINDOC (BioGRID) [PMID 31010829]; SQSTM1 (BioGRID) [PMID 33545068]; SSRP1 (BioGRID) [PMID 35271311]; STAG1 (BioGRID) [PMID 31010829]; STAG2 (BioGRID) [PMID 31010829, 35271311]; STAU1 (BioGRID) [PMID 30948266]; STK38 (BioGRID) [PMID 31010829]; STK38L (BioGRID) [PMID 31010829]; SUCO (IntAct/BioGRID) [PMID 26496610]; SUMO2 (BioGRID) [PMID 32786267].
NIPBL interacts with SUPT5H (BioGRID) [PMID 29395067]; TBXT (IntAct/BioGRID) [PMID 35140242]; TEAD1 (IntAct/BioGRID) [PMID 35140242]; TERF2IP (BioGRID) [PMID 34079125]; TET2 (BioGRID) [PMID 31010829]; TFG (IntAct/BioGRID) [PMID 26496610]; THRAP3 (BioGRID) [PMID 31010829]; TIPARP (BioGRID) [PMID 35439318]; TLE3 (BioGRID) [PMID 37689310]; TLX1 (IntAct/BioGRID) [PMID 35140242]; TLX2 (IntAct/BioGRID) [PMID 35140242]; TLX3 (IntAct/BioGRID) [PMID 35140242]; TOMM40 (BioGRID) [PMID 22939629]; TOP1 (BioGRID) [PMID 35271311]; TRIM25 (BioGRID) [PMID 29117863]; TRIM28 (BioGRID) [PMID 29955894]; TRIM67 (BioGRID) [PMID 36215168]; TUBB3 (BioGRID) [PMID 31010829]; TUBB8 (BioGRID) [PMID 31010829]; USP37 (BioGRID) [PMID 26299517]; VIRMA (BioGRID) [PMID 29507755]; WAPL (BioGRID) [PMID 31010829]; ZDBF2 (BioGRID) [PMID 31010829]; ZNF330 (BioGRID) [PMID 34079125]; ZRANB1 (BioGRID) [PMID 35944360].
NIPBL is in a complex with MAU2 (IntAct) [PMID 14681455, 16802858, 22628566, 28914604].